Set: altitude
Species: Homo sapiens
Database: Harmonizome dataset GeneRIF Biological Term Annotations
Set type: biological term
Association: gene-biological term associations from literature-supported statements describing functions of genes
Measurement: association by literature curation

Genes (36):
- SDHB (succinate dehydrogenase complex iron sulfur subunit B)
- ANGPTL4 (angiopoietin like 4)
- HLA-C (major histocompatibility complex, class I, C)
- C3 (complement C3)
- HIF1A (hypoxia inducible factor 1 subunit alpha)
- IL6 (interleukin 6)
- FLT1 (fms related receptor tyrosine kinase 1)
- VEGFA (vascular endothelial growth factor A)
- SOD2 (superoxide dismutase 2)
- PPARG (peroxisome proliferator activated receptor gamma)
- CD34 (CD34 molecule)
- AKT3 (AKT serine/threonine kinase 3)
- SFTPA1 (surfactant protein A1)
- EDN1 (endothelin 1)
- ADM (adrenomedullin)
- NOS3 (nitric oxide synthase 3)
- LEP (leptin)
- CYP11B2 (cytochrome P450 family 11 subfamily B member 2)
- SLC25A14 (solute carrier family 25 member 14)
- TNF (tumor necrosis factor)
- CFTR (CF transmembrane conductance regulator)
- ACE (angiotensin I converting enzyme)
- CALCA (calcitonin related polypeptide alpha)
- POU5F1 (POU class 5 homeobox 1)
- EPO (erythropoietin)
- EPAS1 (endothelial PAS domain protein 1)
- MT-ND1 (mitochondrially encoded NADH dehydrogenase 1)
- GSTT1 (glutathione S-transferase theta 1)
- SLC2A1 (solute carrier family 2 member 1)
- GSTP1 (glutathione S-transferase pi 1)
- MB (myoglobin)
- EGLN1 (egl-9 family hypoxia inducible factor 1)
- NPPB (natriuretic peptide B)
- EGLN3 (egl-9 family hypoxia inducible factor 3)
- PDK1 (pyruvate dehydrogenase kinase 1)
- ATP1A1 (ATPase Na+/K+ transporting subunit alpha 1)
